microRNA set: INTS1
Species: Homo sapiens
Database: miEAA, NPInter mature

microRNAs (17):
- hsa-miR-877-3p
- hsa-miR-520f-3p
- hsa-miR-370-3p
- hsa-miR-4279
- hsa-miR-34a-3p
- hsa-miR-654-3p
- hsa-miR-199a-3p
- hsa-miR-34c-3p
- hsa-miR-615-3p
- hsa-miR-541-3p
- hsa-miR-3158-3p
- hsa-miR-449b-3p
- hsa-miR-324-3p
- hsa-miR-449a
- hsa-miR-652-3p
- hsa-miR-769-3p
- hsa-miR-199b-3p
